Organism: Homo sapiens
Source: Harmonizome dataset HMDB Metabolites of Enzymes
Set type: metabolite
Association: protein-metabolite associations by manual literature curation
Measurement: association by literature curation

Genes (34):
APOA1, APOA4, APOA5, APOB, APOC3, APOE, CD36, CEL, CES1, CETP, CPT1A, CPT1B, CPT2, DGAT1, DGAT2, LIPA, LIPC, LIPE, LIPF, LIPG, LPL, MGLL, MOGAT1, MOGAT2, MOGAT3,
MTTP, P4HB, PLB1, PNLIP, PNLIPRP1, PNLIPRP2, PNPLA3, PNPLA4, SLC27A1

Set: TG(22:1(13Z)/22:6(4Z,7Z,10Z,13Z,16Z,19Z)/20:4(8Z,11Z,14Z,17Z))
Link: http://www.hmdb.ca/metabolites/HMDB51896
